# sinoatrial node cell differentiation

Organism: Mus musculus
Source: Gene Ontology annotations
Aspect: biological process
Evidence codes: IEA electronic annotation; ISO sequence orthology

The process in which a relatively unspecialized cell acquires specialized features of a sinoatrial (SA) node cell. SA node cells are pacemaker cells that are found in the sinoatrial node.

Genes annotated directly (1):
- Mesp1 (mesoderm posterior 1): involved in, IEA; ISO

Further genes annotated to more specific terms (6):
Isl1, Popdc1, Popdc2, Shox2, Tbx18, Tbx3

Identifier: GO:0060921
Synonyms: SA node cell differentiation; SAN cell differentiation
Parent terms: is a cardiac pacemaker cell differentiation; part of sinoatrial node development
Child terms with annotated genes: sinoatrial node cell fate commitment (1); sinoatrial node cell development (6)
